# MP_ABNORMAL_B_1B_B_CELL_MORPHOLOGY

Organism: Mus musculus
Source: MSigDB 2026.2.Mm, Mammalian Phenotype Ontology

any structural anomaly of the B-1 B cell subset not bearing the CD5 surface marker, but having other phenotypic attributes of a B-1 B cell

Members (34):
- Atp11c (ATPase, class VI, type 11C)
- Bcl3 (B cell leukemia/lymphoma 3)
- Blnk (B cell linker)
- Card11 (caspase recruitment domain family, member 11)
- Cd6 (CD6 antigen)
- Dock2 (dedicator of cyto-kinesis 2)
- Ebf1 (early B cell factor 1)
- Ikzf1 (IKAROS family zinc finger 1)
- Irf8 (interferon regulatory factor 8)
- Itgb2 (integrin beta 2)
- Jak3 (Janus kinase 3)
- Klhl14 (kelch-like 14)
- Klhl6 (kelch-like 6)
- Lnx1 (ligand of numb-protein X 1)
- Lta (lymphotoxin A)
- Nedd9 (neural precursor cell expressed, developmentally down-regulated gene 9)
- Nlrp1a (NLR family, pyrin domain containing 1A)
- Pax5 (paired box 5)
- Pik3ap1 (phosphoinositide-3-kinase adaptor protein 1)
- Pik3r1 (phosphoinositide-3-kinase regulatory subunit 1)
- Pnp (purine-nucleoside phosphorylase)
- Prkdc (protein kinase, DNA activated, catalytic polypeptide)
- Ptpn6 (protein tyrosine phosphatase, non-receptor type 6)
- Ptprc (protein tyrosine phosphatase receptor type C)
- Rac2 (Rac family small GTPase 2)
- Rasgrp1 (RAS guanyl releasing protein 1)
- Rorc (RAR-related orphan receptor gamma)
- Siglecg (sialic acid binding Ig-like lectin G)
- Spi1 (Spi-1 proto-oncogene)
- Stk4 (serine/threonine kinase 4)
- Tlr8 (toll-like receptor 8)
- Tnip1 (TNFAIP3 interacting protein 1)
- Xrcc5 (X-ray repair complementing 5)
- Zeb1 (zinc finger E-box binding homeobox 1)

Exact source: MP:0008165
